Organism: Rattus norvegicus
Source: Gene Ontology annotations
Aspect: molecular function
Evidence codes: IBA biological aspect of ancestor; IDA direct assay; IEA electronic annotation; IMP mutant phenotype; ISO sequence orthology; ISS sequence or structural similarity

Genes annotated directly (15):
- Slc22a4 (solute carrier family 22 member 4): enables, IEA; ISO
- Slc38a2 (solute carrier family 38, member 2): enables, IEA; ISO
- Slc38a4 (solute carrier family 38, member 4): enables, IDA PMID:11118514
- Slc38a5 (solute carrier family 38, member 5): enables, IDA PMID:11698233
- Slc38a9 (solute carrier family 38, member 9): enables, ISS; ISO
- Slc6a20a (solute carrier family 6 member 20a): enables, IDA PMID:15632147; IDA (has target start location external side of plasma membrane; has target end location cytoplasmic side of plasma membrane; has input alpha-(methylamino)isobutyric acid; part of amino acid import across plasma membrane) PMID:15632147; ISO
- Slc6a20b (solute carrier family 6 member 20b): enables, IDA PMID:15632147; IDA (has target start location external side of plasma membrane; has target end location cytoplasmic side of plasma membrane; has input alpha-(methylamino)isobutyric acid; part of amino acid import across plasma membrane) PMID:15632147; ISO
- Slc7a14 (solute carrier family 7, member 14): enables, IBA; IEA
- Slc7a15: enables, IEA
- Slc7a3 (solute carrier family 7 member 3): enables, IBA
- Slc7a3l1 (solute carrier family 7 member 3 like 1): enables, IBA
- Slc7a4 (solute carrier family 7, member 4): enables, IBA; IEA
- Slc7a5 (solute carrier family 7 member 5): enables, IMP (has target start location external side of plasma membrane; has target end location cytoplasmic side of plasma membrane; has input L-citrulline; part of amino acid import across plasma membrane; occurs in brain microvascular endothelial cell) PMID:28490336; ISS; IEA; ISO
- Slc7a8 (solute carrier family 7 member 8): enables, ISS; IEA; ISO
- Slc7a9 (solute carrier family 7 member 9): enables, IDA PMID:10506124

Genes annotated directly: enables, ISO (6):
- Slc6a6 (solute carrier family 6 member 6)
- Slc7a2 (solute carrier family 7 member 2)
- Slc6a13 (solute carrier family 6 member 13)
- Slc7a1 (solute carrier family 7 member 1)
- Slc16a2 (solute carrier family 16 member 2)
- Slc7a12

Shown not to apply (2):
- Pdpn (podoplanin): enables, ISS; ISO
- Slc6a18 (solute carrier family 6 member 18)

Further genes annotated to more specific terms (87):
Slc3a1, Grid2, Slc38a8, Slc25a12, Slc7a11, Slc25a22, Slc7a10, Slc6a5, Slc32a1, Slc25a26, Grik3, Slc1a6, Slc38a3, Grin3b, Nat3, Nherf1, Slc25a2, Slc6a11, Grik2, Grik5, Grin1, Slc38a7, Slc1a7, Slc22a2, Slc15a4,
Gria3, Slc36a3, Slc17a8, Grin2d, Sfxn1, Grid1, Gria4, Ctns, Slc38a10, Slc1a2, Slc38a6, Slc1a5, Slc6a15, Slc66a1, Slc25a29, Slc25a13, Slc36a4, Slc7a12l1, Slc7a7, Slc43a1, Sfxn3, Slc6a8, Slc6a12, Slc25a15, Mfsd12,
Slc17a7, Grin2a, Slc7a13, Tmem44, Ucp2, Slc1a3, Slc1a4, Slc36a2, Tspo2, Slc6a9, Slc7a6, Grin2b, Slc25a38, Taf7, Grin3a, Slc3a2, Slc38a11, Slc6a18, Slc1a1, Gria1, Slc36a1, Slc6a7, Slc17a6, Slc43a2, Grin2c,
Grik4, Slc6a14, Slc47a1, Slc38a1, Slc25a45, Slc25a18, Gria2, Grik1, Slc16a10, Slc6a19, Slc13a3, Slc6a1

GO term: amino acid transmembrane transporter activity
Enables the transfer of amino acids from one side of a membrane to the other. Amino acids are organic molecules that contain an amino group and a carboxyl group.
Identifier: GO:0015171
Synonyms: amino acid permease activity
Parent terms: is a transmembrane transporter activity
Child terms with annotated genes: glutamate-gated receptor activity (18); amino acid:monoatomic cation symporter activity (30); acidic amino acid transmembrane transporter activity (20); basic amino acid transmembrane transporter activity (19); neutral L-amino acid transmembrane transporter activity (46); L-amino acid transmembrane transporter activity (72); gamma-aminobutyric acid transmembrane transporter activity (11); D-amino acid transmembrane transporter activity (1); arginine:ornithine antiporter activity (2); methionine transmembrane transporter activity (1); 5-aminolevulinic acid transmembrane transporter activity (1); amino acid:monoatomic cation antiporter activity (5); S-adenosyl-L-methionine:S-adenosyl-L-homocysteine antiporter activity (1)
